Organism: Mus musculus
Source: Mouse Genome Informatics, Mammalian Phenotype annotations of single-gene genotypes

Genes whose perturbation gives this phenotype (1):
- Tgfb2 (transforming growth factor, beta 2): Tgfb2<tm1Doe>/Tgfb2<tm1Doe> PMID:9217007

Phenotype: absent spiral limbus
absence of the border of the spiral lamina, i.e. the thickened periosteum covering the upper plate of the bony spiral lamina of the cochlea
Identifier: MP:0004304
Synonyms: absent abnormal limbus spiralis; absent limbus laminae spiralis osseae
Parent terms: is a abnormal spiral limbus morphology
